microRNA set: nuclear matrix (GO:0016363)
Species: Homo sapiens
Database: miEAA, GO Annotations indirect mature

microRNAs (1354):
hsa-let-7a-2-3p, hsa-let-7a-3p, hsa-let-7a-5p, hsa-let-7b-3p, hsa-let-7b-5p, hsa-let-7c-3p, hsa-let-7c-5p, hsa-let-7d-5p, hsa-let-7e-5p, hsa-let-7f-1-3p, hsa-let-7f-2-3p, hsa-let-7f-5p, hsa-let-7g-3p, hsa-let-7g-5p, hsa-let-7i-3p, hsa-let-7i-5p, hsa-miR-1-3p, hsa-miR-1-5p, hsa-miR-100-5p, hsa-miR-101-3p, hsa-miR-103a-3p, hsa-miR-105-5p, hsa-miR-106a-3p, hsa-miR-106a-5p, hsa-miR-106b-3p,
hsa-miR-106b-5p, hsa-miR-107, hsa-miR-10a-3p, hsa-miR-10a-5p, hsa-miR-10b-5p, hsa-miR-1178-5p, hsa-miR-1183, hsa-miR-1184, hsa-miR-1185-1-3p, hsa-miR-1185-2-3p, hsa-miR-1197, hsa-miR-1199-5p, hsa-miR-1200, hsa-miR-1202, hsa-miR-1203, hsa-miR-1205, hsa-miR-1206, hsa-miR-1207-5p, hsa-miR-1208, hsa-miR-122-5p, hsa-miR-1224-3p, hsa-miR-1224-5p, hsa-miR-1225-3p, hsa-miR-1226-3p, hsa-miR-1228-3p,
hsa-miR-1229-3p, hsa-miR-1231, hsa-miR-1233-5p, hsa-miR-1234-3p, hsa-miR-1236-3p, hsa-miR-1236-5p, hsa-miR-1237-3p, hsa-miR-1237-5p, hsa-miR-1238-3p, hsa-miR-124-3p, hsa-miR-1245a, hsa-miR-1245b-3p, hsa-miR-1245b-5p, hsa-miR-1247-3p, hsa-miR-1247-5p, hsa-miR-1248, hsa-miR-1249-5p, hsa-miR-1250-3p, hsa-miR-1252-3p, hsa-miR-1252-5p, hsa-miR-1253, hsa-miR-1255a, hsa-miR-1255b-5p, hsa-miR-1256, hsa-miR-125a-5p,
hsa-miR-125b-1-3p, hsa-miR-125b-5p, hsa-miR-126-5p, hsa-miR-1260a, hsa-miR-1260b, hsa-miR-1261, hsa-miR-1262, hsa-miR-1264, hsa-miR-1265, hsa-miR-1266-5p, hsa-miR-1267, hsa-miR-127-5p, hsa-miR-1270, hsa-miR-1271-3p, hsa-miR-1272, hsa-miR-1273h-5p, hsa-miR-1275, hsa-miR-1277-5p, hsa-miR-128-3p, hsa-miR-1285-3p, hsa-miR-1286, hsa-miR-129-1-3p, hsa-miR-129-2-3p, hsa-miR-129-5p, hsa-miR-1290,
hsa-miR-1293, hsa-miR-1294, hsa-miR-1295a, hsa-miR-1296-3p, hsa-miR-1296-5p, hsa-miR-1297, hsa-miR-1301-3p, hsa-miR-1301-5p, hsa-miR-1303, hsa-miR-1304-3p, hsa-miR-1306-5p, hsa-miR-1307-3p, hsa-miR-130a-3p, hsa-miR-130b-3p, hsa-miR-130b-5p, hsa-miR-132-3p, hsa-miR-1321, hsa-miR-1322, hsa-miR-1323, hsa-miR-1324, hsa-miR-133a-3p, hsa-miR-136-5p, hsa-miR-139-5p, hsa-miR-140-3p, hsa-miR-141-3p,
hsa-miR-141-5p, hsa-miR-142-3p, hsa-miR-142-5p, hsa-miR-143-3p, hsa-miR-143-5p, hsa-miR-144-3p, hsa-miR-145-5p, hsa-miR-146a-3p, hsa-miR-146a-5p, hsa-miR-146b-3p, hsa-miR-146b-5p, hsa-miR-147a, hsa-miR-148a-3p, hsa-miR-148a-5p, hsa-miR-148b-3p, hsa-miR-149-3p, hsa-miR-149-5p, hsa-miR-150-3p, hsa-miR-150-5p, hsa-miR-151a-5p, hsa-miR-153-3p, hsa-miR-153-5p, hsa-miR-154-3p, hsa-miR-155-3p, hsa-miR-155-5p,
hsa-miR-15a-5p, hsa-miR-15b-5p, hsa-miR-16-1-3p, hsa-miR-16-5p, hsa-miR-17-3p, hsa-miR-17-5p, hsa-miR-181a-2-3p, hsa-miR-181a-5p, hsa-miR-181b-2-3p, hsa-miR-181b-3p, hsa-miR-181b-5p, hsa-miR-181c-5p, hsa-miR-181d-5p, hsa-miR-182-5p, hsa-miR-1827, hsa-miR-183-5p, hsa-miR-185-5p, hsa-miR-186-3p, hsa-miR-186-5p, hsa-miR-188-3p, hsa-miR-188-5p, hsa-miR-18a-3p, hsa-miR-18a-5p, hsa-miR-18b-5p, hsa-miR-1909-3p,
hsa-miR-190a-3p, hsa-miR-191-3p, hsa-miR-191-5p, hsa-miR-1910-3p, hsa-miR-1910-5p, hsa-miR-1911-3p, hsa-miR-1911-5p, hsa-miR-1913, hsa-miR-1915-3p, hsa-miR-192-3p, hsa-miR-192-5p, hsa-miR-193a-3p, hsa-miR-193b-3p, hsa-miR-193b-5p, hsa-miR-194-3p, hsa-miR-194-5p, hsa-miR-195-5p, hsa-miR-196a-3p, hsa-miR-196a-5p, hsa-miR-196b-5p, hsa-miR-197-3p, hsa-miR-197-5p, hsa-miR-1972, hsa-miR-198, hsa-miR-19a-3p,
hsa-miR-19b-3p, hsa-miR-200a-3p, hsa-miR-200b-3p, hsa-miR-200c-3p, hsa-miR-200c-5p, hsa-miR-202-3p, hsa-miR-202-5p, hsa-miR-203a-3p, hsa-miR-203a-5p, hsa-miR-203b-3p, hsa-miR-204-5p, hsa-miR-205-3p, hsa-miR-205-5p, hsa-miR-206, hsa-miR-20a-5p, hsa-miR-20b-5p, hsa-miR-21-5p, hsa-miR-210-3p, hsa-miR-211-3p, hsa-miR-211-5p, hsa-miR-2110, hsa-miR-2113, hsa-miR-2115-3p, hsa-miR-2116-3p, hsa-miR-2117,
hsa-miR-212-3p, hsa-miR-212-5p, hsa-miR-214-3p, hsa-miR-214-5p, hsa-miR-215-3p, hsa-miR-215-5p, hsa-miR-216a-3p, hsa-miR-216a-5p, hsa-miR-218-5p, hsa-miR-221-3p, hsa-miR-222-3p, hsa-miR-222-5p, hsa-miR-223-3p, hsa-miR-223-5p, hsa-miR-224-3p, hsa-miR-2276-3p, hsa-miR-2276-5p, hsa-miR-2277-3p, hsa-miR-2277-5p, hsa-miR-2355-5p, hsa-miR-2392, hsa-miR-23b-3p, hsa-miR-24-3p, hsa-miR-2467-3p, hsa-miR-2467-5p,
hsa-miR-25-3p, hsa-miR-25-5p, hsa-miR-2681-3p, hsa-miR-2682-5p, hsa-miR-26a-1-3p, hsa-miR-26a-5p, hsa-miR-26b-5p, hsa-miR-27a-3p, hsa-miR-27b-3p, hsa-miR-27b-5p, hsa-miR-28-3p, hsa-miR-28-5p, hsa-miR-2861, hsa-miR-296-3p, hsa-miR-297, hsa-miR-299-3p, hsa-miR-29a-3p, hsa-miR-29a-5p, hsa-miR-29b-3p, hsa-miR-29c-3p, hsa-miR-29c-5p, hsa-miR-300, hsa-miR-301a-3p, hsa-miR-301b-3p, hsa-miR-302a-3p,
hsa-miR-302a-5p, hsa-miR-302b-3p, hsa-miR-302c-3p, hsa-miR-302d-3p, hsa-miR-302e, hsa-miR-302f, hsa-miR-3064-5p, hsa-miR-3065-5p, hsa-miR-30a-3p, hsa-miR-30a-5p, hsa-miR-30b-3p, hsa-miR-30b-5p, hsa-miR-30c-1-3p, hsa-miR-30c-2-3p, hsa-miR-30c-5p, hsa-miR-30d-3p, hsa-miR-30d-5p, hsa-miR-30e-3p, hsa-miR-30e-5p, hsa-miR-31-5p, hsa-miR-3117-3p, hsa-miR-3119, hsa-miR-3120-5p, hsa-miR-3121-3p, hsa-miR-3121-5p,
hsa-miR-3122, hsa-miR-3123, hsa-miR-3124-3p, hsa-miR-3125, hsa-miR-3126-5p, hsa-miR-3129-3p, hsa-miR-3130-3p, hsa-miR-3132, hsa-miR-3133, hsa-miR-3135b, hsa-miR-3136-3p, hsa-miR-3140-5p, hsa-miR-3141, hsa-miR-3142, hsa-miR-3143, hsa-miR-3148, hsa-miR-3149, hsa-miR-3150b-3p, hsa-miR-3154, hsa-miR-3155a, hsa-miR-3155b, hsa-miR-3156-3p, hsa-miR-3156-5p, hsa-miR-3158-5p, hsa-miR-3160-3p,
hsa-miR-3162-5p, hsa-miR-3163, hsa-miR-3164, hsa-miR-3165, hsa-miR-3167, hsa-miR-3170, hsa-miR-3173-5p, hsa-miR-3175, hsa-miR-3176, hsa-miR-3178, hsa-miR-3179, hsa-miR-3180-5p, hsa-miR-3182, hsa-miR-3183, hsa-miR-3184-3p, hsa-miR-3185, hsa-miR-3187-5p, hsa-miR-3188, hsa-miR-3189-3p, hsa-miR-3189-5p, hsa-miR-3190-5p, hsa-miR-3194-3p, hsa-miR-3197, hsa-miR-3198, hsa-miR-32-5p,
hsa-miR-3200-3p, hsa-miR-3200-5p, hsa-miR-3202, hsa-miR-320a-3p, hsa-miR-320b, hsa-miR-320c, hsa-miR-320e, hsa-miR-324-3p, hsa-miR-324-5p, hsa-miR-326, hsa-miR-328-3p, hsa-miR-328-5p, hsa-miR-329-3p, hsa-miR-329-5p, hsa-miR-330-3p, hsa-miR-331-3p, hsa-miR-335-3p, hsa-miR-335-5p, hsa-miR-337-3p, hsa-miR-338-5p, hsa-miR-339-5p, hsa-miR-33a-3p, hsa-miR-33a-5p, hsa-miR-33b-3p, hsa-miR-33b-5p,
hsa-miR-340-5p, hsa-miR-342-3p, hsa-miR-342-5p, hsa-miR-34a-3p, hsa-miR-34a-5p, hsa-miR-34b-3p, hsa-miR-34b-5p, hsa-miR-34c-5p, hsa-miR-3529-3p, hsa-miR-3609, hsa-miR-361-3p, hsa-miR-361-5p, hsa-miR-3611, hsa-miR-3612, hsa-miR-3613-3p, hsa-miR-3613-5p, hsa-miR-3616-5p, hsa-miR-3617-5p, hsa-miR-362-3p, hsa-miR-3620-3p, hsa-miR-363-3p, hsa-miR-363-5p, hsa-miR-3651, hsa-miR-3652, hsa-miR-3658,
hsa-miR-3662, hsa-miR-3664-5p, hsa-miR-3665, hsa-miR-3666, hsa-miR-3667-3p, hsa-miR-3668, hsa-miR-367-3p, hsa-miR-367-5p, hsa-miR-3670, hsa-miR-3671, hsa-miR-3672, hsa-miR-3675-5p, hsa-miR-3678-3p, hsa-miR-3679-3p, hsa-miR-3680-3p, hsa-miR-3681-3p, hsa-miR-3681-5p, hsa-miR-3685, hsa-miR-3686, hsa-miR-3688-3p, hsa-miR-3689a-3p, hsa-miR-3689b-3p, hsa-miR-3689c, hsa-miR-3689d, hsa-miR-369-3p,
hsa-miR-369-5p, hsa-miR-3691-3p, hsa-miR-3692-3p, hsa-miR-3692-5p, hsa-miR-371a-3p, hsa-miR-371b-3p, hsa-miR-372-3p, hsa-miR-373-3p, hsa-miR-374a-3p, hsa-miR-374a-5p, hsa-miR-374b-5p, hsa-miR-375-3p, hsa-miR-376a-2-5p, hsa-miR-376a-5p, hsa-miR-377-3p, hsa-miR-377-5p, hsa-miR-378a-3p, hsa-miR-378a-5p, hsa-miR-378j, hsa-miR-380-5p, hsa-miR-381-3p, hsa-miR-382-3p, hsa-miR-382-5p, hsa-miR-383-3p, hsa-miR-383-5p,
hsa-miR-384, hsa-miR-3908, hsa-miR-3910, hsa-miR-3912-3p, hsa-miR-3913-5p, hsa-miR-3915, hsa-miR-3916, hsa-miR-3918, hsa-miR-3924, hsa-miR-3925-5p, hsa-miR-3927-3p, hsa-miR-3928-3p, hsa-miR-3928-5p, hsa-miR-3934-3p, hsa-miR-3936, hsa-miR-3937, hsa-miR-3938, hsa-miR-3941, hsa-miR-3942-3p, hsa-miR-3942-5p, hsa-miR-3943, hsa-miR-3944-5p, hsa-miR-3945, hsa-miR-3972, hsa-miR-3973,
hsa-miR-3975, hsa-miR-3976, hsa-miR-409-3p, hsa-miR-409-5p, hsa-miR-410-3p, hsa-miR-412-3p, hsa-miR-423-3p, hsa-miR-423-5p, hsa-miR-424-3p, hsa-miR-424-5p, hsa-miR-425-3p, hsa-miR-425-5p, hsa-miR-4251, hsa-miR-4252, hsa-miR-4256, hsa-miR-4259, hsa-miR-4260, hsa-miR-4261, hsa-miR-4263, hsa-miR-4264, hsa-miR-4265, hsa-miR-4267, hsa-miR-4269, hsa-miR-4270, hsa-miR-4271,
hsa-miR-4274, hsa-miR-4276, hsa-miR-4277, hsa-miR-4278, hsa-miR-4282, hsa-miR-4284, hsa-miR-4286, hsa-miR-4287, hsa-miR-4288, hsa-miR-4289, hsa-miR-429, hsa-miR-4290, hsa-miR-4295, hsa-miR-4296, hsa-miR-4301, hsa-miR-4302, hsa-miR-4306, hsa-miR-4309, hsa-miR-4312, hsa-miR-4313, hsa-miR-4316, hsa-miR-4318, hsa-miR-432-3p, hsa-miR-432-5p, hsa-miR-4322,
hsa-miR-4323, hsa-miR-4324, hsa-miR-4325, hsa-miR-4327, hsa-miR-4328, hsa-miR-4329, hsa-miR-433-3p, hsa-miR-433-5p, hsa-miR-4420, hsa-miR-4421, hsa-miR-4422, hsa-miR-4423-3p, hsa-miR-4423-5p, hsa-miR-4425, hsa-miR-4426, hsa-miR-4427, hsa-miR-4428, hsa-miR-4430, hsa-miR-4433a-3p, hsa-miR-4433b-3p, hsa-miR-4434, hsa-miR-4436b-5p, hsa-miR-4437, hsa-miR-4438, hsa-miR-4441,
hsa-miR-4443, hsa-miR-4445-5p, hsa-miR-4446-3p, hsa-miR-4446-5p, hsa-miR-4458, hsa-miR-4463, hsa-miR-4464, hsa-miR-4465, hsa-miR-4466, hsa-miR-4467, hsa-miR-4468, hsa-miR-4469, hsa-miR-4474-3p, hsa-miR-4476, hsa-miR-4477a, hsa-miR-4477b, hsa-miR-448, hsa-miR-4480, hsa-miR-4481, hsa-miR-4483, hsa-miR-4487, hsa-miR-4488, hsa-miR-4490, hsa-miR-4492, hsa-miR-4494,
hsa-miR-4496, hsa-miR-4498, hsa-miR-4499, hsa-miR-449b-3p, hsa-miR-449c-5p, hsa-miR-4500, hsa-miR-4501, hsa-miR-4502, hsa-miR-4503, hsa-miR-4504, hsa-miR-4505, hsa-miR-4509, hsa-miR-450a-1-3p, hsa-miR-450a-2-3p, hsa-miR-450b-3p, hsa-miR-450b-5p, hsa-miR-4510, hsa-miR-4512, hsa-miR-4514, hsa-miR-4516, hsa-miR-4518, hsa-miR-4519, hsa-miR-4524a-3p, hsa-miR-4524a-5p, hsa-miR-4524b-3p,
hsa-miR-4524b-5p, hsa-miR-4525, hsa-miR-4528, hsa-miR-4529-5p, hsa-miR-4530, hsa-miR-4531, hsa-miR-4533, hsa-miR-4536-3p, hsa-miR-4536-5p, hsa-miR-4537, hsa-miR-4539, hsa-miR-454-3p, hsa-miR-454-5p, hsa-miR-455-3p, hsa-miR-455-5p, hsa-miR-4638-5p, hsa-miR-4640-5p, hsa-miR-4641, hsa-miR-4644, hsa-miR-4645-3p, hsa-miR-4647, hsa-miR-4648, hsa-miR-4649-3p, hsa-miR-4650-3p, hsa-miR-4650-5p,
hsa-miR-4651, hsa-miR-4652-5p, hsa-miR-4653-3p, hsa-miR-4654, hsa-miR-4659a-3p, hsa-miR-4659b-3p, hsa-miR-4662a-5p, hsa-miR-4662b, hsa-miR-4663, hsa-miR-4664-5p, hsa-miR-4665-5p, hsa-miR-4667-3p, hsa-miR-4668-3p, hsa-miR-4672, hsa-miR-4674, hsa-miR-4680-3p, hsa-miR-4682, hsa-miR-4683, hsa-miR-4684-5p, hsa-miR-4685-3p, hsa-miR-4685-5p, hsa-miR-4687-5p, hsa-miR-4689, hsa-miR-4691-5p, hsa-miR-4692,
hsa-miR-4693-3p, hsa-miR-4695-5p, hsa-miR-4697-3p, hsa-miR-4697-5p, hsa-miR-4698, hsa-miR-4699-5p, hsa-miR-4700-3p, hsa-miR-4701-3p, hsa-miR-4701-5p, hsa-miR-4703-5p, hsa-miR-4705, hsa-miR-4707-3p, hsa-miR-4708-3p, hsa-miR-4709-3p, hsa-miR-4710, hsa-miR-4711-3p, hsa-miR-4712-3p, hsa-miR-4713-3p, hsa-miR-4713-5p, hsa-miR-4716-3p, hsa-miR-4719, hsa-miR-4722-3p, hsa-miR-4722-5p, hsa-miR-4723-3p, hsa-miR-4723-5p,
hsa-miR-4724-3p, hsa-miR-4724-5p, hsa-miR-4725-3p, hsa-miR-4726-5p, hsa-miR-4728-3p, hsa-miR-4728-5p, hsa-miR-4729, hsa-miR-4731-5p, hsa-miR-4735-3p, hsa-miR-4736, hsa-miR-4738-3p, hsa-miR-4739, hsa-miR-4742-3p, hsa-miR-4742-5p, hsa-miR-4744, hsa-miR-4745-5p, hsa-miR-4747-5p, hsa-miR-4748, hsa-miR-4750-3p, hsa-miR-4753-3p, hsa-miR-4755-3p, hsa-miR-4755-5p, hsa-miR-4756-3p, hsa-miR-4756-5p, hsa-miR-4757-5p,
hsa-miR-4758-3p, hsa-miR-4761-3p, hsa-miR-4761-5p, hsa-miR-4762-5p, hsa-miR-4763-3p, hsa-miR-4764-3p, hsa-miR-4765, hsa-miR-4766-3p, hsa-miR-4766-5p, hsa-miR-4767, hsa-miR-4768-3p, hsa-miR-4768-5p, hsa-miR-4769-5p, hsa-miR-4770, hsa-miR-4771, hsa-miR-4772-3p, hsa-miR-4772-5p, hsa-miR-4774-5p, hsa-miR-4776-3p, hsa-miR-4778-3p, hsa-miR-4782-5p, hsa-miR-4784, hsa-miR-4786-3p, hsa-miR-4789-5p, hsa-miR-4790-3p,
hsa-miR-4793-3p, hsa-miR-4793-5p, hsa-miR-4794, hsa-miR-4795-3p, hsa-miR-4795-5p, hsa-miR-4796-3p, hsa-miR-4797-5p, hsa-miR-4798-5p, hsa-miR-4799-5p, hsa-miR-4802-5p, hsa-miR-483-3p, hsa-miR-483-5p, hsa-miR-484, hsa-miR-485-3p, hsa-miR-485-5p, hsa-miR-486-3p, hsa-miR-486-5p, hsa-miR-487a-3p, hsa-miR-487a-5p, hsa-miR-487b-5p, hsa-miR-490-3p, hsa-miR-491-3p, hsa-miR-491-5p, hsa-miR-493-3p, hsa-miR-493-5p,
hsa-miR-494-3p, hsa-miR-495-3p, hsa-miR-497-5p, hsa-miR-498-5p, hsa-miR-499a-3p, hsa-miR-499b-3p, hsa-miR-499b-5p, hsa-miR-5001-5p, hsa-miR-5002-5p, hsa-miR-5003-3p, hsa-miR-5003-5p, hsa-miR-5006-3p, hsa-miR-5006-5p, hsa-miR-5007-3p, hsa-miR-5007-5p, hsa-miR-5008-5p, hsa-miR-500a-3p, hsa-miR-501-5p, hsa-miR-5010-3p, hsa-miR-5010-5p, hsa-miR-5011-5p, hsa-miR-502-5p, hsa-miR-503-3p, hsa-miR-503-5p, hsa-miR-504-3p,
hsa-miR-504-5p, hsa-miR-505-5p, hsa-miR-506-3p, hsa-miR-507, hsa-miR-508-5p, hsa-miR-5089-5p, hsa-miR-5092, hsa-miR-5094, hsa-miR-510-3p, hsa-miR-510-5p, hsa-miR-5100, hsa-miR-511-3p, hsa-miR-513a-5p, hsa-miR-513b-3p, hsa-miR-515-3p, hsa-miR-515-5p, hsa-miR-516a-3p, hsa-miR-516b-3p, hsa-miR-517a-3p, hsa-miR-517b-3p, hsa-miR-517c-3p, hsa-miR-5186, hsa-miR-5187-3p, hsa-miR-5189-5p, hsa-miR-518c-3p,
hsa-miR-518c-5p, hsa-miR-5190, hsa-miR-5193, hsa-miR-5195-3p, hsa-miR-5196-3p, hsa-miR-5196-5p, hsa-miR-5197-3p, hsa-miR-5197-5p, hsa-miR-519a-3p, hsa-miR-519b-3p, hsa-miR-519c-3p, hsa-miR-519d-3p, hsa-miR-519d-5p, hsa-miR-519e-3p, hsa-miR-519e-5p, hsa-miR-520a-3p, hsa-miR-520a-5p, hsa-miR-520b-3p, hsa-miR-520c-3p, hsa-miR-520d-3p, hsa-miR-520d-5p, hsa-miR-520e-3p, hsa-miR-520f-3p, hsa-miR-520f-5p, hsa-miR-520g-3p,
hsa-miR-520h, hsa-miR-521, hsa-miR-522-3p, hsa-miR-524-3p, hsa-miR-524-5p, hsa-miR-525-3p, hsa-miR-525-5p, hsa-miR-526b-3p, hsa-miR-526b-5p, hsa-miR-532-3p, hsa-miR-539-5p, hsa-miR-542-3p, hsa-miR-542-5p, hsa-miR-543, hsa-miR-544a, hsa-miR-544b, hsa-miR-545-5p, hsa-miR-548a-5p, hsa-miR-548aa, hsa-miR-548ab, hsa-miR-548ac, hsa-miR-548ad-5p, hsa-miR-548ae-3p, hsa-miR-548ae-5p, hsa-miR-548ah-3p,
hsa-miR-548ah-5p, hsa-miR-548aj-3p, hsa-miR-548aj-5p, hsa-miR-548ak, hsa-miR-548am-3p, hsa-miR-548am-5p, hsa-miR-548ap-3p, hsa-miR-548ap-5p, hsa-miR-548aq-3p, hsa-miR-548aq-5p, hsa-miR-548ar-5p, hsa-miR-548as-5p, hsa-miR-548au-5p, hsa-miR-548av-3p, hsa-miR-548ay-5p, hsa-miR-548b-5p, hsa-miR-548bb-3p, hsa-miR-548bb-5p, hsa-miR-548c-3p, hsa-miR-548c-5p, hsa-miR-548d-3p, hsa-miR-548d-5p, hsa-miR-548e-5p, hsa-miR-548f-5p, hsa-miR-548g-3p,
hsa-miR-548g-5p, hsa-miR-548h-3p, hsa-miR-548h-5p, hsa-miR-548i, hsa-miR-548j-3p, hsa-miR-548j-5p, hsa-miR-548l, hsa-miR-548n, hsa-miR-548o-3p, hsa-miR-548o-5p, hsa-miR-548p, hsa-miR-548t-3p, hsa-miR-548w, hsa-miR-548x-3p, hsa-miR-548x-5p, hsa-miR-548y, hsa-miR-548z, hsa-miR-549a-3p, hsa-miR-550a-3-5p, hsa-miR-550a-3p, hsa-miR-550a-5p, hsa-miR-550b-2-5p, hsa-miR-550b-3p, hsa-miR-551b-5p, hsa-miR-552-3p,
hsa-miR-552-5p, hsa-miR-554, hsa-miR-556-3p, hsa-miR-557, hsa-miR-5571-5p, hsa-miR-5572, hsa-miR-558, hsa-miR-5582-3p, hsa-miR-5583-5p, hsa-miR-5584-3p, hsa-miR-5585-3p, hsa-miR-5586-5p, hsa-miR-5587-3p, hsa-miR-5589-5p, hsa-miR-559, hsa-miR-5590-3p, hsa-miR-561-3p, hsa-miR-562, hsa-miR-563, hsa-miR-564, hsa-miR-568, hsa-miR-5680, hsa-miR-5681a, hsa-miR-5682, hsa-miR-5683,
hsa-miR-5688, hsa-miR-5689, hsa-miR-569, hsa-miR-5691, hsa-miR-5692a, hsa-miR-5692b, hsa-miR-5692c, hsa-miR-5693, hsa-miR-5694, hsa-miR-5695, hsa-miR-5696, hsa-miR-5697, hsa-miR-5698, hsa-miR-5699-3p, hsa-miR-570-3p, hsa-miR-5700, hsa-miR-5701, hsa-miR-5702, hsa-miR-5703, hsa-miR-5706, hsa-miR-571, hsa-miR-573, hsa-miR-574-5p, hsa-miR-576-3p, hsa-miR-576-5p,
hsa-miR-577, hsa-miR-578, hsa-miR-5787, hsa-miR-579-3p, hsa-miR-580-3p, hsa-miR-581, hsa-miR-583, hsa-miR-584-3p, hsa-miR-585-5p, hsa-miR-586, hsa-miR-587, hsa-miR-588, hsa-miR-589-3p, hsa-miR-590-3p, hsa-miR-591, hsa-miR-595, hsa-miR-597-3p, hsa-miR-603, hsa-miR-605-3p, hsa-miR-605-5p, hsa-miR-6069, hsa-miR-6071, hsa-miR-6072, hsa-miR-6074, hsa-miR-6077,
hsa-miR-608, hsa-miR-6080, hsa-miR-6083, hsa-miR-6085, hsa-miR-6086, hsa-miR-6088, hsa-miR-6089, hsa-miR-609, hsa-miR-612, hsa-miR-6124, hsa-miR-6127, hsa-miR-6129, hsa-miR-6130, hsa-miR-6133, hsa-miR-615-3p, hsa-miR-619-3p, hsa-miR-619-5p, hsa-miR-620, hsa-miR-622, hsa-miR-623, hsa-miR-624-3p, hsa-miR-624-5p, hsa-miR-625-3p, hsa-miR-625-5p, hsa-miR-626,
hsa-miR-627-3p, hsa-miR-630, hsa-miR-632, hsa-miR-635, hsa-miR-636, hsa-miR-638, hsa-miR-640, hsa-miR-641, hsa-miR-642a-3p, hsa-miR-642a-5p, hsa-miR-642b-3p, hsa-miR-644a, hsa-miR-646, hsa-miR-648, hsa-miR-6499-3p, hsa-miR-650, hsa-miR-6501-5p, hsa-miR-6502-5p, hsa-miR-6504-3p, hsa-miR-6504-5p, hsa-miR-6505-3p, hsa-miR-6506-5p, hsa-miR-6507-3p, hsa-miR-6508-3p, hsa-miR-6509-3p,
hsa-miR-6510-3p, hsa-miR-6511a-3p, hsa-miR-6511a-5p, hsa-miR-6511b-3p, hsa-miR-6512-3p, hsa-miR-6512-5p, hsa-miR-6513-3p, hsa-miR-6513-5p, hsa-miR-6514-3p, hsa-miR-6514-5p, hsa-miR-6515-3p, hsa-miR-6516-3p, hsa-miR-6516-5p, hsa-miR-655-5p, hsa-miR-656-3p, hsa-miR-657, hsa-miR-658, hsa-miR-660-3p, hsa-miR-661, hsa-miR-663a, hsa-miR-664a-5p, hsa-miR-664b-3p, hsa-miR-665, hsa-miR-668-3p, hsa-miR-670-3p,
hsa-miR-671-5p, hsa-miR-6715a-3p, hsa-miR-6715b-5p, hsa-miR-6720-5p, hsa-miR-6721-5p, hsa-miR-6722-3p, hsa-miR-6727-3p, hsa-miR-6728-3p, hsa-miR-6728-5p, hsa-miR-6729-3p, hsa-miR-6730-3p, hsa-miR-6731-5p, hsa-miR-6732-3p, hsa-miR-6732-5p, hsa-miR-6733-3p, hsa-miR-6734-3p, hsa-miR-6736-3p, hsa-miR-6736-5p, hsa-miR-6737-5p, hsa-miR-6738-3p, hsa-miR-6740-5p, hsa-miR-6741-3p, hsa-miR-6742-5p, hsa-miR-6744-3p, hsa-miR-6745,
hsa-miR-6747-3p, hsa-miR-6748-3p, hsa-miR-6748-5p, hsa-miR-6749-3p, hsa-miR-675-3p, hsa-miR-675-5p, hsa-miR-6750-5p, hsa-miR-6751-3p, hsa-miR-6751-5p, hsa-miR-6752-3p, hsa-miR-6752-5p, hsa-miR-6753-5p, hsa-miR-6754-3p, hsa-miR-6754-5p, hsa-miR-6755-5p, hsa-miR-6756-5p, hsa-miR-6757-5p, hsa-miR-6758-3p, hsa-miR-6758-5p, hsa-miR-6759-3p, hsa-miR-6759-5p, hsa-miR-6760-3p, hsa-miR-6760-5p, hsa-miR-6762-5p, hsa-miR-6764-5p,
hsa-miR-6766-5p, hsa-miR-6768-5p, hsa-miR-6769a-3p, hsa-miR-6769a-5p, hsa-miR-6769b-3p, hsa-miR-6769b-5p, hsa-miR-6770-3p, hsa-miR-6770-5p, hsa-miR-6772-5p, hsa-miR-6774-5p, hsa-miR-6776-5p, hsa-miR-6777-3p, hsa-miR-6777-5p, hsa-miR-6778-3p, hsa-miR-6778-5p, hsa-miR-6779-3p, hsa-miR-6779-5p, hsa-miR-6780a-3p, hsa-miR-6780a-5p, hsa-miR-6780b-5p, hsa-miR-6781-5p, hsa-miR-6782-3p, hsa-miR-6782-5p, hsa-miR-6783-5p, hsa-miR-6784-3p,
hsa-miR-6785-5p, hsa-miR-6788-5p, hsa-miR-6790-3p, hsa-miR-6791-3p, hsa-miR-6792-3p, hsa-miR-6792-5p, hsa-miR-6793-3p, hsa-miR-6794-5p, hsa-miR-6795-3p, hsa-miR-6796-3p, hsa-miR-6796-5p, hsa-miR-6797-5p, hsa-miR-6798-5p, hsa-miR-6799-3p, hsa-miR-6799-5p, hsa-miR-6800-3p, hsa-miR-6802-3p, hsa-miR-6803-5p, hsa-miR-6804-5p, hsa-miR-6805-3p, hsa-miR-6805-5p, hsa-miR-6806-3p, hsa-miR-6807-5p, hsa-miR-6808-3p, hsa-miR-6808-5p,
hsa-miR-6809-3p, hsa-miR-6809-5p, hsa-miR-6811-3p, hsa-miR-6812-3p, hsa-miR-6812-5p, hsa-miR-6813-5p, hsa-miR-6814-5p, hsa-miR-6816-3p, hsa-miR-6818-5p, hsa-miR-6819-5p, hsa-miR-6820-3p, hsa-miR-6821-3p, hsa-miR-6822-5p, hsa-miR-6823-5p, hsa-miR-6824-5p, hsa-miR-6825-5p, hsa-miR-6826-3p, hsa-miR-6828-3p, hsa-miR-6829-3p, hsa-miR-6831-5p, hsa-miR-6832-3p, hsa-miR-6833-3p, hsa-miR-6834-5p, hsa-miR-6835-3p, hsa-miR-6835-5p,
hsa-miR-6836-3p, hsa-miR-6837-5p, hsa-miR-6838-5p, hsa-miR-6839-5p, hsa-miR-6840-3p, hsa-miR-6842-5p, hsa-miR-6845-3p, hsa-miR-6845-5p, hsa-miR-6846-3p, hsa-miR-6846-5p, hsa-miR-6847-3p, hsa-miR-6848-5p, hsa-miR-6849-5p, hsa-miR-6851-5p, hsa-miR-6854-5p, hsa-miR-6855-5p, hsa-miR-6856-3p, hsa-miR-6856-5p, hsa-miR-6858-3p, hsa-miR-6858-5p, hsa-miR-6859-3p, hsa-miR-6859-5p, hsa-miR-6860, hsa-miR-6861-5p, hsa-miR-6862-3p,
hsa-miR-6864-3p, hsa-miR-6864-5p, hsa-miR-6865-3p, hsa-miR-6866-3p, hsa-miR-6867-5p, hsa-miR-6868-3p, hsa-miR-6869-5p, hsa-miR-6870-3p, hsa-miR-6870-5p, hsa-miR-6871-5p, hsa-miR-6872-3p, hsa-miR-6873-3p, hsa-miR-6873-5p, hsa-miR-6875-3p, hsa-miR-6875-5p, hsa-miR-6876-3p, hsa-miR-6876-5p, hsa-miR-6877-5p, hsa-miR-6878-3p, hsa-miR-6878-5p, hsa-miR-6880-5p, hsa-miR-6881-3p, hsa-miR-6881-5p, hsa-miR-6882-3p, hsa-miR-6882-5p,
hsa-miR-6883-3p, hsa-miR-6883-5p, hsa-miR-6884-3p, hsa-miR-6884-5p, hsa-miR-6885-3p, hsa-miR-6885-5p, hsa-miR-6887-3p, hsa-miR-6888-3p, hsa-miR-6888-5p, hsa-miR-6889-3p, hsa-miR-6889-5p, hsa-miR-6890-3p, hsa-miR-6890-5p, hsa-miR-6891-3p, hsa-miR-6892-3p, hsa-miR-6893-5p, hsa-miR-6895-5p, hsa-miR-7-1-3p, hsa-miR-7-2-3p, hsa-miR-7-5p, hsa-miR-708-3p, hsa-miR-7106-3p, hsa-miR-7106-5p, hsa-miR-7107-5p, hsa-miR-7108-3p,
hsa-miR-7109-3p, hsa-miR-7109-5p, hsa-miR-7110-3p, hsa-miR-7110-5p, hsa-miR-7111-3p, hsa-miR-7111-5p, hsa-miR-7112-3p, hsa-miR-7112-5p, hsa-miR-7113-5p, hsa-miR-7150, hsa-miR-7151-3p, hsa-miR-7152-5p, hsa-miR-7153-5p, hsa-miR-7154-5p, hsa-miR-7155-3p, hsa-miR-7158-3p, hsa-miR-7159-3p, hsa-miR-7160-3p, hsa-miR-7160-5p, hsa-miR-7161-3p, hsa-miR-7162-3p, hsa-miR-7162-5p, hsa-miR-744-3p, hsa-miR-744-5p, hsa-miR-7515,
hsa-miR-758-3p, hsa-miR-758-5p, hsa-miR-759, hsa-miR-760, hsa-miR-762, hsa-miR-765, hsa-miR-766-3p, hsa-miR-766-5p, hsa-miR-767-3p, hsa-miR-767-5p, hsa-miR-769-3p, hsa-miR-7703, hsa-miR-7843-3p, hsa-miR-7844-5p, hsa-miR-7845-5p, hsa-miR-7850-5p, hsa-miR-7852-3p, hsa-miR-7853-5p, hsa-miR-7855-5p, hsa-miR-7856-5p, hsa-miR-7975, hsa-miR-7976, hsa-miR-7977, hsa-miR-802, hsa-miR-8055,
hsa-miR-8056, hsa-miR-8057, hsa-miR-8060, hsa-miR-8063, hsa-miR-8065, hsa-miR-8066, hsa-miR-8068, hsa-miR-8071, hsa-miR-8076, hsa-miR-8077, hsa-miR-8079, hsa-miR-8081, hsa-miR-8084, hsa-miR-8085, hsa-miR-8086, hsa-miR-8485, hsa-miR-873-3p, hsa-miR-873-5p, hsa-miR-874-3p, hsa-miR-874-5p, hsa-miR-875-3p, hsa-miR-876-5p, hsa-miR-877-3p, hsa-miR-877-5p, hsa-miR-885-5p,
hsa-miR-887-5p, hsa-miR-888-3p, hsa-miR-889-3p, hsa-miR-891a-3p, hsa-miR-892b, hsa-miR-9-3p, hsa-miR-9-5p, hsa-miR-921, hsa-miR-92a-1-5p, hsa-miR-92a-2-5p, hsa-miR-92a-3p, hsa-miR-92b-3p, hsa-miR-93-3p, hsa-miR-93-5p, hsa-miR-937-5p, hsa-miR-939-3p, hsa-miR-940, hsa-miR-942-3p, hsa-miR-942-5p, hsa-miR-943, hsa-miR-944, hsa-miR-9500, hsa-miR-96-3p, hsa-miR-96-5p, hsa-miR-98-3p,
hsa-miR-98-5p, hsa-miR-99a-3p, hsa-miR-99a-5p, hsa-miR-99b-3p
